Organism: Mus musculus
Source: CellMarker 2.0
Tissue: Intestine
Condition: Colorectal Cancer

Marker genes (1):
- Fap (fibroblast activation protein): experiment (PMID 34883119)

Cell type: Activated fibroblast, Intestine, Colorectal Cancer
Papers: The Origin and Contribution of Cancer-Associated Fibroblasts in Colorectal Carcinogenesis. Gastroenterology 2021 (PMID 34883119)
